Vertebral compression fracture
Homo sapiens, Human Phenotype Ontology gene annotations

Identifier: HP:0002953
Synonyms: Compression fracture of a vertebral body; Fractures of vertebral bodies; Vertebral body compression; Vertebral collapse; Vertebral compression; Vertebral compression fractures
Parent terms: is a Abnormal vertebral morphology
Child terms with annotated genes: Vertebra plana (1)

Genes with this phenotype in their diseases (40):
- UROS (uroporphyrinogen III synthase): congenital erythropoietic porphyria (OMIM:263700)
- LRP5 (LDL receptor related protein 5): osteoporosis-pseudoglioma syndrome (OMIM:259770, 2/9)
- CDH23 (cadherin related 23): Cushing disease (ORPHA:96253, occasional)
- P3H1 (prolyl 3-hydroxylase 1): osteogenesis imperfecta type 8 (OMIM:610915, 2/2)
- USP8 (ubiquitin specific peptidase 8): Cushing disease (ORPHA:96253, occasional); ACTH-secreting pituitary adenoma (OMIM:219090)
- SMS (spermine synthase): intellectual developmental disorder, X-linked, syndromic, Snyder-Robinson type (OMIM:309583, 1/2)
- NOTCH2 (notch receptor 2): acroosteolysis dominant type (OMIM:102500, 3/9)
- WNT1 (Wnt family member 1): Idiopathic juvenile osteoporosis (ORPHA:85193, frequent)
- SERPINF1 (serpin family F member 1): osteogenesis imperfecta type 6 (OMIM:613982, 4/4)
- NFATC2 (nuclear factor of activated T cells 2): joint contractures, osteochondromas, and B-cell lymphoma (OMIM:620232, 1/1)
- BRAF (B-Raf proto-oncogene, serine/threonine kinase): Cushing disease (ORPHA:96253, occasional)
- ATRX (ATRX chromatin remodeler): Cushing disease (ORPHA:96253, occasional)
- CRTAP (cartilage associated protein): osteogenesis imperfecta type 7 (OMIM:610682, 8/8)
- GBA1 (glucosylceramidase beta 1): Gaucher disease type I (OMIM:230800); Gaucher disease type 1 (ORPHA:77259, occasional)
- P4HB (prolyl 4-hydroxylase subunit beta): Cole-Carpenter syndrome 1 (OMIM:112240, 2/2)
- AIP (AHR interacting HSP90 co-chaperone): Acromegaly (ORPHA:963, occasional); ACTH-secreting pituitary adenoma (OMIM:219090)
- SBDS (SBDS ribosome maturation factor): Shwachman-Diamond syndrome (ORPHA:811, occasional)
- WNT3A (Wnt family member 3A): Idiopathic juvenile osteoporosis (ORPHA:85193, frequent)
- EFL1 (elongation factor like GTPase 1): Shwachman-Diamond syndrome (ORPHA:811, occasional)
- PYCR1 (pyrroline-5-carboxylate reductase 1): Geroderma osteodysplastica (ORPHA:2078, very frequent)
- SPARC (secreted protein acidic and cysteine rich): osteogenesis imperfecta type 17 (OMIM:616507, 2/2)
- PPIB (peptidylprolyl isomerase B): osteogenesis imperfecta type 9 (OMIM:259440, 1/2)
- TENT5A (terminal nucleotidyltransferase 5A): osteogenesis imperfecta, type 18 (OMIM:617952)
- XYLT2 (xylosyltransferase 2): spondylo-ocular syndrome (OMIM:605822, 2/2)
- DDRGK1 (DDRGK domain containing 1): spondyloepimetaphyseal dysplasia, Shohat type (OMIM:602557); Spondyloepimetaphyseal dysplasia, Shohat type (ORPHA:93352, occasional)
- TP53 (tumor protein p53): Cushing disease (ORPHA:96253, occasional)
- FKBP10 (FKBP prolyl isomerase 10): osteogenesis imperfecta type 11 (OMIM:610968)
- NR3C1 (nuclear receptor subfamily 3 group C member 1): Cushing disease (ORPHA:96253, occasional)
- DNAJC21 (DnaJ heat shock protein family (Hsp40) member C21): Shwachman-Diamond syndrome (ORPHA:811, occasional)
- USP48 (ubiquitin specific peptidase 48): Cushing disease (ORPHA:96253, occasional)
- TNFRSF11A (TNF receptor superfamily member 11a): Paget disease of bone 2, early-onset (OMIM:602080)
- MESD (mesoderm development LRP chaperone): osteogenesis imperfecta, type 20 (OMIM:618644, 1/5)
- SERPINH1 (serpin family H member 1): osteogenesis imperfecta type 10 (OMIM:613848)
- SCARB2 (scavenger receptor class B member 2): Gaucher disease type 1 (ORPHA:77259, occasional)
- CCND1 (cyclin D1): Multiple myeloma (ORPHA:29073, occasional)
- DKK1 (dickkopf Wnt signaling pathway inhibitor 1): Idiopathic juvenile osteoporosis (ORPHA:85193, frequent)
- GORAB (golgin, RAB6 interacting): Geroderma osteodysplastica (ORPHA:2078, very frequent); geroderma osteodysplasticum (OMIM:231070)
- GPR101 (G protein-coupled receptor 101): Acromegaly (ORPHA:963, occasional)
- MMP2 (matrix metallopeptidase 2): multicentric osteolysis, nodulosis, and arthropathy (OMIM:259600)
- CREB3L1 (cAMP responsive element binding protein 3 like 1): osteogenesis imperfecta type 16 (OMIM:616229, 1/1)

Further genes annotated to more specific terms (1):
COL1A1
